# gastrinoma

Organism: Homo sapiens
Source: Rat Genome Database disease ontology annotations
Evidence codes: EXP inferred from experiment; IAGP association of genotype and phenotype; IEP expression pattern

A neuroendocrine tumor that results in an overproduction of gastric acid.

Genes annotated directly (5):
- IGF1R (insulin like growth factor 1 receptor): IEP PMID:15867218
- MEN1 (menin 1): EXP from CTD PMID:17961653; IAGP PMID:15944766
- MET (MET proto-oncogene, receptor tyrosine kinase): severity, IEP PMID:12114431
- MGMT (O-6-methylguanine-DNA methyltransferase): IAGP PMID:17278096
- SLC2A2 (solute carrier family 2 member 2): IEP PMID:12114701; IEP PMID:8421107

Identifier: DOID:5577
Synonyms: gastrin cell tumour; Gastrinomas; Gastrin Producing Tumor; Gastrin-Producing Tumors; gastrin secreting tumor; malignant gastrinoma
Parent terms: is a neuroendocrine tumor; is a pancreatic endocrine carcinoma
Child terms with annotated genes: duodenal gastrinoma (1)
